# Axonemal inner arm dynein intermediate chains (DYNIA-IC)

Organism: Drosophila melanogaster
Source: FlyBase gene groups

Members (3):
- CG13930 (uncharacterized protein)
- Dic61B (Dynein intermediate chain at 61B)
- mmm (missing minor mitochondria)

Identifier: FBgg0000388
Parent terms: subgroup of Axonemal dynein intermediate chains (DYNA-IC)
